# Steno's gland mesenchyme

Organism: Mus musculus
Source: Alliance of Genome Resources curated wild-type expression
Aspect: anatomical structure

Genes expressed here (1):
- Fgf10 (fibroblast growth factor 10): (TS24, RNA in situ) PMID:27590203

Identifier: EMAPA:38121
Parent terms: is a nasal gland mesenchyme; part of Steno's gland
